SYNM
Homo sapiens, miEAA, miRTarBase mature

microRNAs (57):
hsa-miR-1183, hsa-miR-1271-5p, hsa-miR-182-5p, hsa-miR-18a-5p, hsa-miR-18b-5p, hsa-miR-192-5p, hsa-miR-203a-3p, hsa-miR-215-5p, hsa-miR-224-3p, hsa-miR-2467-3p, hsa-miR-320a-3p, hsa-miR-320b, hsa-miR-320c, hsa-miR-320d, hsa-miR-331-3p, hsa-miR-33b-3p, hsa-miR-34b-3p, hsa-miR-34c-3p, hsa-miR-3613-3p, hsa-miR-3646, hsa-miR-3662, hsa-miR-3678-3p, hsa-miR-371a-3p, hsa-miR-371b-3p, hsa-miR-3919,
hsa-miR-4429, hsa-miR-4475, hsa-miR-4635, hsa-miR-4639-5p, hsa-miR-4705, hsa-miR-4735-3p, hsa-miR-488-3p, hsa-miR-5000-5p, hsa-miR-515-3p, hsa-miR-519e-3p, hsa-miR-522-3p, hsa-miR-548aa, hsa-miR-548ac, hsa-miR-548ap-3p, hsa-miR-548bb-3p, hsa-miR-548d-3p, hsa-miR-548h-3p, hsa-miR-548t-3p, hsa-miR-548z, hsa-miR-5579-5p, hsa-miR-5696, hsa-miR-579-3p, hsa-miR-6080, hsa-miR-6512-5p, hsa-miR-664b-3p,
hsa-miR-6741-5p, hsa-miR-6853-3p, hsa-miR-6892-5p, hsa-miR-7150, hsa-miR-7706, hsa-miR-885-5p, hsa-miR-96-5p
